GO term: glial cell development
Species: Danio rerio
Database: Gene Ontology annotations
Description: The process aimed at the progression of a glial cell over time, from initial commitment of the cell to a specific fate, to the fully functional differentiated cell.
Identifier: GO:0021782
Parent terms: is a cell development; part of glial cell differentiation
Child terms with annotated genes: astrocyte development (2); oligodendrocyte development (16); microglia development (6); Schwann cell development (14); lateral line nerve glial cell development (7); establishment of glial blood-brain barrier (1); glial cell projection elongation (1)
Aspect: biological process
Evidence codes: IEA electronic annotation; IMP mutant phenotype

Genes annotated directly (32):
- itgb1a (integrin subunit beta 1a): acts upstream of or within, IMP PMID:30924555
- timp2b (TIMP metallopeptidase inhibitor 2b): acts upstream of or within, IMP PMID:30924555
- gjb1b (gap junction protein beta 1b): acts upstream of or within, IMP PMID:30924555
- cacnb2a (calcium voltage-gated channel auxiliary subunit beta 2a): acts upstream of or within, IMP PMID:30924555
- egr1 (early growth response 1): acts upstream of or within, IMP PMID:30924555 | involved in, IEA
- kirrel1a (kirre like nephrin family adhesion molecule 1a): acts upstream of or within, IMP PMID:30924555
- sypb (synaptophysin b): acts upstream of or within, IMP PMID:30924555
- dcaf8 (DDB1 and CUL4 associated factor 8): acts upstream of or within, IMP PMID:30924555
- map1ab (microtubule-associated protein 1Ab): acts upstream of or within, IMP PMID:30924555
- seraf (Schwann cell-specific EGF-like repeat autocrine factor): acts upstream of or within, IMP PMID:30924555
- nphs1 (NPHS1 adhesion molecule, nephrin): acts upstream of or within, IMP PMID:30924555
- slitrk2 (SLIT and NTRK-like family, member 2): acts upstream of or within, IMP PMID:30924555
- fat1b (FAT atypical cadherin 1b): acts upstream of or within, IMP PMID:30924555
- f8 (coagulation factor VIII, procoagulant component): acts upstream of or within, IMP PMID:30924555
- cadm1a (cell adhesion molecule 1a): acts upstream of or within, IMP PMID:30924555
- cadm4 (cell adhesion molecule 4): acts upstream of or within, IMP PMID:30924555
- smo (smoothened, frizzled class receptor): acts upstream of or within, IMP PMID:20806318
- myo6b (myosin VIb): acts upstream of or within, IMP PMID:30924555
- cux2b (cut like homeobox 2b): acts upstream of or within, IMP PMID:30924555
- lamb4 (laminin subunit beta 4): acts upstream of or within, IMP PMID:30924555
- pals2b (protein associated with LIN7 2, MAGUK p55 family member b): acts upstream of or within, IMP PMID:30924555
- cdhr1a (cadherin related family member 1a): acts upstream of or within, IMP PMID:30924555
- leo1 (LEO1 component of Paf1/RNA polymerase II complex): acts upstream of or within, IMP PMID:20178782
- mmp28 (matrix metallopeptidase 28): acts upstream of or within, IMP PMID:30924555
- cadm2b (cell adhesion molecule 2b): acts upstream of or within, IMP PMID:30924555
- lamb2 (laminin subunit beta 2): acts upstream of or within, IMP PMID:30924555
- apcdd1l (APC down-regulated 1 like): acts upstream of or within, IMP PMID:30924555
- kmt2a (lysine methyltransferase 2A): acts upstream of or within, IMP PMID:25284327
- sptbn5 (spectrin, beta, non-erythrocytic 5): acts upstream of or within, IMP PMID:30924555
- egr2b (early growth response 2b): involved in, IEA
- xirp1 (xin actin binding repeat containing 1): acts upstream of or within, IMP PMID:30924555
- prmt6 (protein arginine methyltransferase 6): acts upstream of or within, IMP PMID:30924555

Further genes annotated to more specific terms (37):
- sumf1 (sulfatase modifying factor 1)
- foxd3 (forkhead box D3)
- fmnl2b (formin like 2b)
- plp1b (proteolipid protein 1b)
- tmem163b (transmembrane protein 163b)
- adcy6b (adenylate cyclase 6b)
- chd7 (chromodomain helicase DNA binding protein 7)
- slc7a7 (solute carrier family 7 member 7)
- nsfa (N-ethylmaleimide-sensitive factor a)
- csf1ra (colony stimulating factor 1 receptor, a)
- erbb3b (erb-b2 receptor tyrosine kinase 3b)
- pard3ab (par-3 family cell polarity regulator alpha, b)
- adcy6a (adenylate cyclase 6a)
- cntf (ciliary neurotrophic factor)
- dock1 (dedicator of cytokinesis 1)
- csf1rb (colony stimulating factor 1 receptor, b)
- foxa2 (forkhead box A2)
- nlrc3l (NLR family, CARD domain containing 3-like)
- il7r (interleukin 7 receptor)
- tenm4 (teneurin transmembrane protein 4)
- adgrg1 (adhesion G protein-coupled receptor G1)
- cspg5a (chondroitin sulfate proteoglycan 5a)
- hmgcs1 (3-hydroxy-3-methylglutaryl-CoA synthase 1 (soluble))
- olig1 (oligodendrocyte transcription factor 1)
- ypel3 (yippee-like 3)
- tmem163a (transmembrane protein 163a)
- sbf1 (SET binding factor 1)
- gle1 (GLE1 RNA export mediator)
- myrf (myelin regulatory factor)
- nrros (negative regulator of reactive oxygen species)
- lama2 (laminin subunit alpha 2)
- nkx2.2a (NK2 homeobox 2a)
- abcd1 (ATP binding cassette subfamily D member 1)
- znf16l (zinc finger protein 16 like)
- adgrg6 (adhesion G protein-coupled receptor G6)
- sulf2a (sulfatase 2a)
- sash1a (SAM and SH3 domain containing 1a)
